# Mesothelial Cell Epithelium Human

Organism: Homo sapiens
Source: Enrichr library CellMarker 2024
Set type: marker genes of a cell type
Resource: http://bio-bigdata.hrbmu.edu.cn/CellMarker/

Genes (17):
ADAM28, ADAMDEC1, CENPF, GATA6, GINS2, GREM2, HPGD, IL18, MFAP4, MKI67, MYH11, PCLAF, SOX6, STX2, TOP2A, TYMS, WNT10A
